Organism: Homo sapiens
Source: Harmonizome
curated annotations of genes with molecular functions

## methylmalonyl-CoA mutase activity
Catalysis of the reaction: (R)-methylmalonyl-CoA = succinyl-CoA. (Gene Ontology, GO_0004494)
Genes: MMUT

## polyprenal reductase activity
Genes: SRD5A3

## digestive hormone activity
The action characteristic of a hormone that takes part in the digestion process. (Gene Ontology, GO_0046659)
Genes: SCT

## xylosyl alpha-1,3-xylosyltransferase activity
Genes: XXYLT1

## arginine-tRNA ligase activity
Catalysis of the reaction: ATP + L-arginine + tRNA(Arg) = AMP + diphosphate + L-arginyl-tRNA(Arg). (Gene Ontology, GO_0004814)
Genes: RARS1, RARS2

## choline kinase activity
Catalysis of the reaction: ATP + choline = ADP + choline phosphate + 2 H(+). (Gene Ontology, GO_0004103)
Genes: CHKA, CHKB

## erythropoietin receptor activity
Combining with erythropoietin and transmitting the signal from one side of the membrane to the other to initiate a change in cell activity. (Gene Ontology, GO_0004900)
Genes: EPOR

## chondroitin 6-sulfotransferase activity
Catalysis of the reaction: 3'-phosphoadenosine 5'-phosphosulfate + chondroitin = adenosine 3',5'-bisphosphate + chondroitin 6'-sulfate. (Gene Ontology, GO_0008459)
Genes: CHST3, CHST7

## C-5 sterol desaturase activity
Catalysis of the reaction: 5,7,24(28)-ergostatrienol + O2 + NADPH = 5,7,22,24(28)-ergostatetraenol + 2 H2O + NADP+. (Gene Ontology, GO_0000248)
Genes: MUSK, SC5D

## protein histidine phosphatase activity
Genes: PHPT1

## 3'-flap endonuclease activity
Catalysis of the cleavage of a 3' flap structure in DNA, but not other DNA structures; processes the 3' ends of Okazaki fragments in lagging strand DNA synthesis. (Gene Ontology, GO_0048257)
Genes: MUS81

## phosphatidylethanolamine flippase activity
Genes: ABCA4, ABCB1, ATP11A, ATP11C, ATP8A2

## NAD+ diphosphatase activity
Catalysis of the reaction: NAD+ + H2O = AMP + NMN. (Gene Ontology, GO_0000210)
Genes: ENPP5, NUDT12

## GPI-linked ephrin receptor activity
Combining with a GPI-anchored ephrin to initiate a change in cell activity. (Gene Ontology, GO_0005004)
Genes: EPHA3, EPHA4, EPHA5, EPHA7, EPHA8

## nicotinate-nucleotide diphosphorylase (carboxylating) activity
Catalysis of the reaction: CO(2) + diphosphate + nicotinate D-ribonucleotide = 5-phospho-alpha-D-ribose 1-diphosphate + 2 H(+) + quinolinate. (Gene Ontology, GO_0004514)
Genes: QPRT

## 7-dehydrocholesterol reductase activity
Catalysis of the reaction: cholesterol + NADP+ = cholesta-5,7-dien-3-beta-ol + NADPH + H+. (Gene Ontology, GO_0047598)
Genes: DHCR7

## 1-phosphatidylinositol-3-kinase regulator activity
Modulates the activity of the enzyme 1-phosphatidylinositol-3-kinase activity. (Gene Ontology, GO_0046935)
Genes: CCKBR, PIK3R1, PIK3R2, PIK3R3, PIK3R5, PIK3R6

## oligo-1,6-glucosidase activity
Catalysis of the hydrolysis of (1->6)-alpha-D-glucosidic linkages in some oligosaccharides produced from starch and glycogen by alpha-amylase, and in isomaltose. Releases a free alpha-D-glucose. (Gene Ontology, GO_0004574)
Genes: PMEL

## alanine-tRNA ligase activity
Catalysis of the reaction: ATP + L-alanine + tRNA(Ala) = AMP + diphosphate + L-alanyl-tRNA(Ala). (Gene Ontology, GO_0004813)
Genes: AARS1, AARS2

## nuclear estrogen receptor activity
Genes: ESR1, ESR2, GPER1, PDE3A

## myosin tail binding
Interacting selectively and non-covalently with the tail region of a myosin heavy chain. (Gene Ontology, GO_0032029)
Genes: SPTBN5

## hypoxanthine phosphoribosyltransferase activity
Catalysis of the reaction: IMP + diphosphate = hypoxanthine + 5-phospho-alpha-D-ribose 1-diphosphate. (Gene Ontology, GO_0004422)
Genes: HPRT1, PRTFDC1

## amino acid kinase activity
Catalysis of the transfer of a phosphate group, usually from ATP, to an amino acid substrate. (Gene Ontology, GO_0019202)
Genes: ALDH18A1, HYKK

## interleukin-20 binding
Interacting selectively and non-covalently with interleukin-20. (Gene Ontology, GO_0042015)
Genes: IL20RA, IL20RB

## succinyl-CoA hydrolase activity
Catalysis of the reaction: H(2)O + succinyl-CoA = CoA + H(+) + succinate. (Gene Ontology, GO_0004778)
Genes: ACOT4

## plasmalogen synthase activity
Genes: LPCAT1

## glycosylation-dependent protein binding
Genes: OS9

## methionine-tRNA ligase activity
Catalysis of the reaction: ATP + L-methionine + tRNA(Met) = AMP + diphosphate + L-methionyl-tRNA(Met). (Gene Ontology, GO_0004825)
Genes: MARS1, MARS2

## biliverdin reductase [NAD(P)+] activity
Genes: BLVRA, BLVRB

## (2E,6E)-farnesyl diphosphate synthase activity
Genes: FDPS


Collection: GO Molecular Function Annotations 2025
